Organism: Homo sapiens
Source: DisGeNET, all sources
Class: Disease or Syndrome

Score 0.1 to 0.3 (19):
ACO2 FGFR1 FGFR2 NEK1 NOTCH3 SON OFD1 RTTN SACS GPSM2 PHIP HDAC8 PUS3 SHANK3 TICRR DNAJC19 POLR3H ARID2 KIF7

Score below 0.1, mostly text-mined (12):
CSF2, LAMC2, FOXC2, COL1A2, HOXD4, NID1, SLC12A2, SOX2, SPAST, TYMS, WNT1, ZIC2

Disease: Arachnoid Cysts
UMLS: C0078981
